Set: HES6
Species: Homo sapiens
Database: Harmonizome dataset JASPAR Predicted Human Transcription Factor Targets 2025
Description: hes family bHLH transcription factor 6. This gene encodes a member of a subfamily of basic helix-loop-helix transcription repressors that have homology to the Drosophila enhancer of split genes. Members of this gene family regulate cell differentiation in numerous cell types. The protein encoded by this gene functions as a cofactor, interacting with other transcription factors through a tetrapeptide domain in its C-terminus. Alternatively spliced transcript variants encoding different isoforms have been described.[provided by RefSeq, Dec 2008] (NCBI Entrez Gene Database, 55502)
Link: https://ncbi.nlm.nih.gov/gene/55502
Set type: transcription factor
Association: target gene-transcription factor associations predicted using known transcription factor binding site motifs
Measurement: association by computational motif search

Genes (1486):
CSF2RA QTGAL GET4 EPS8L2 ZNF565 H4C15 POTEH TEC NPIPA2 POTEM GNPTG WFDC5 HSPA12B MPC1L SLC25A31 CST7 LAMTOR5 TBC1D3G PLCXD1 GALP FAM174C SULT6B1 CA6 PLCG2 SDR42E1
H2BC4 DHDDS BOLA2B PIM3 TSR3 DDHD1 TOR4A LRRC73 CPEB1 IRF7 SLC39A13-AS1 GTF3A COMMD3-BMI1 RCCD1 NFIX DDX18 SLC35H1 MFNG SCO2 PLEKHF2 GOLGA6L2 POLR2H FADS2 EOLA2 HPCA
RBL1 TFDP3 IGF1R HGH1 LOC102724652 ZNF692 SACK1H ATOX1 UBL4A DAAM2-AS1 QRFP ALOX15 NUDT14 BFSP2 APOL1 COG5 SMIM29 CHURC1-FNTB ZC3H18 RSPH6A ARHGDIG CYTH4 GRAPL DUT-AS1 RABL3
GNB4 NEURL2 SLC38A1 PRKCQ ARTN HOOK3 ZNF527 IDI1 WDR37 GIT1 TSPAN32 DNAJC13 SLC25A13 ZZZ3 LY6D MPZ COL20A1 SFRP1 H3C13 MAST3 TPSAB1 LONP1 CATSPERD MAP7D2 H3C7
PRAMEF26 ZNF74 ATAD3B ARL8A MAB21L4 KRTAP10-11 BPI PRKCB PPP1R1B ZBP1 CCDC169-SOHLH2 FBXO33 JTB STMN1 TMEM204 IL3RA PIP4P1 PPY CPLX3 SRPX HRH2 PANK4 SPMAP2 ABCF1 CBFA2T3
C1QC CCER1 MYZAP ZNF101 OR4F17 RPL8 STOX1 PCDHGA5 SPDYE8 IFRD2 PNLDC1 SLC30A5 CTAGE8 SPG21 RBCK1 DGCR6L DUS4L CBLL2 TBC1D28 NKX2-8 SLX1A SLX1B RNFT1-DT TMEM258 FEN1
SGPP2 RNF223 GOLGA8A FFAR2 IL34 FRMD8 MOCOS SERPINA2 GTPBP6 PXDNL SSX2IP KLHL42 CCL17 GNMT GLYR1 MOSPD3 TCEA3 CENPS-CORT PSMC5 POTEB3 DBT PPIH WNK3 IKZF2 RBM18
CLIP4 MLYCD VSIG8 PDE6G CHORDC1 ZNF497 SEC14L2 SMOX GLP2R GSG1L2 DCAF11 TVP23C-CDRT4 ALKBH2 MCRIP2 MAP3K15 RGS14 RNF186 ZNRF2 ZNF438 NRIP3 CYP24A1 UBALD1 RSL1D1 SAP25 POLG2
F3 PKNOX1 ABCB8 PMPCB TRIM50 TRIM74 FKBP6 RASSF6 COL6A2 DEPDC1 CLASP1 RAET1E EEF1AKMT4-ECE2 EMC9 ETV1 ANKRD37 CGREF1 CALML6 MACROD1 PLPP2 MRPS21 LRMDA CTTNBP2 SNX32 ACTR3C
CTAG1A SLC18A2 C1QTNF9B PITPNM2 CCNYL1 SSTR5 ZMYND12 HTR5A AOPEP ZNF718 TBC1D3I EFR3B CUL5 PRR5L EIF5AL1 TSR2 CHTF18 PCM1 FERMT3 ZNF57 TUBGCP3 QKI LCE3C TENT4B STC2
LINC02762 SHC4 CLYBL ARRB1 RBMY1D DNPH1 DOK7 SIRT1 BOLL FOXK2 EVC2 KRTAP3-2 CTDNEP1 MAT1A CARS1 SSTR4 NOP14 KLRG1 RHOT2 GTPBP3 ANO8 WFDC12 ZNF135 HPS5 PIR
APOC3 CLEC3B TMPRSS4 UPK3A SRSF12 KRT38 ROGDI ISM1 RBM14-RBM4 ABCG8 LVRN RNASEH2A CCND3 ZNF133 BAX FAM47E-STBD1 CD93 SUPT20HL2 ARPIN-AP3S2 ENO1 LENG9 WEE1 RBMXL1 KYAT3 ANKRD30BL
PREB RAB3GAP2 NPPC BMAL2 PALD1 PCDHAC1 TEDDM1 SLCO4A1 SPOCK2 TMEM50B SBNO2 DMTN FZD9 TBC1D3 TBC1D3B GPR152 CABP4 SIGMAR1 MAPK8 PTCRA PPIF VAX1 MAP2K4 POU2F2 TBCA
SLC37A2 SLC6A7 AMIGO2 TRIP6 TMED3 FAM81A TPRA1 MYO1E CEACAM1 KBTBD7 FAM227A UBE3C LGALS3 ATL3 ZNF621 SHISA3 OTX1 MAX KCNS2 GCGR FLII SAA2 POLR1D GAD2 PRB4
BEND4 SERPINA1 TRANK1 ZNF83 CFAP69 SAC3D1 VWCE TBC1D15 ANKK1 CYFIP2 SNX25 OGT MLLT6 DNAH14 KCTD16 YIPF5 AMDHD2 CADM2 MKRN1 TRIM27 TMEM168 PROC CD248 ALPP DERL3
MGRN1 C1QTNF8 TAFA5 UCN3 RBM15 OR10J4 GADD45GIP1 GOLIM4 GPHN PKMYT1 ERC2 GRK5 ADAMTSL4 PLS3 RCAN2 ZFP57 RUVBL1 ERLN NKIRAS1 SLIT3 GAGE10 MPV17L HSP90B1 KCNJ12 HHIPL2
MLXIPL GUCA1ANB-GUCA1A COX7A1 NCF1 NGFR FBXL6 SEMA3G NEDD9 ARHGAP45 ZNF547 CD300C CIART PDPK1 PTEN SNRNP25 SCIN GRM2 ASCL2 FHIT RGS4 DNPEP AEN OTUB2 HNF1A AZGP1
EN2 CCDC169 MAST2 GALNTL6 GLE1 COL18A1 PRTN3 SOS1 NKX2-5 PLAGL1 EEF1A2 PKN1 PLK5 RGMA GPR146 UBXN10 FGF6 LCE3E NOD2 BCL2L10 GSN ILF3 CSNK1A1 DRAM2 LIPN
SLC25A19 BRSK2 CHID1 LY6E GGTLC1 SGCA USP48 MIEN1 GGT1 GHDC CFAP90 SLC33A2 GOLGA7B PYGL LRFN4 CD36 RALGAPA2 PSTPIP1 DDIT4 YAE1 TMEM276 SAYSD1 EIF4EBP3 ADAT2 PEX3
AFTPH NDUFC2-KCTD14 METRNL CNNM3 LAMP1 RBBP7 YY2 ZNF662 SYCP2 FAM217B FXYD2 FAM168B IL32 PRKAG2 GDPD3 MGAT5B NPM3 CTAGE9 CTAGE6 TTC14 CSTB NPAS3 LCE2B GTPBP1 IP6K1
RNASET2 ATG9B MARCHF4 UBR5 MAP9 DUSP8 PPM1J PALS1 SLC41A2 STARD9 DNAJC16 TMEM192 SH3GL1 TMEM266 OBI1 SRFBP1 IPO4 IHH DEFB104B PPP1R26 MGARP ZNG1B IL17REL CHST12 KHDRBS1
SPNS1 LRRC15 TACC3 MTHFD1L ZBED6 ZC3H11A SHPRH LRRC43 CCDC27 ISG15 SPAG16 OR2V2 THRB NPY2R MCC PPAN-P2RY11 ZNF324 GOSR2 CCDC51 TMA7 NOL7 KLHL24 SCAMP2 PADI4 CMC1
SLC25A22 TNIP1 FAAP24 SLC5A1 ADAMTS16 SLC19A2 LCORL SHISA8 HSD11B2 CAMK1 TM7SF2 SENP6 KDM4B KCNMB4 DBN1 CFAP418 SLC60A2 THSD4 TGFA BID SAR1B ATIC TTPA AIRE TOP3B
CHDH MRPL20 RALB ZNF165 STK31 TBX4 SELENOV OR10AC1 ATP5PO RPF2 CFAP410 HSFX2 TEAD4 LGALS9C SMIM26 NPIPA6 SLC6A16 DDX59 BRAT1 HIGD1C CRISPLD2 R3HDM1 ZRANB3 PRDM15 WDR70
OSGIN2 GPR15LG MATCAP2 AIF1 NXPE3 TMEM143 RNF166 CTU2 SEC14L4 RTL6 HROB DCLRE1B MZB1 PRB3 APOA2 TRAPPC2L NPIPA5 AGPAT3 ZNF638 ABTB1 RMND5A CA14 MPST ADAP1 NPLOC4
SMYD3 PRSS8 SLC17A8 CORO7-PAM16 CRHR2 ABCA4 REXO2 LRRC37A3 INTS15 HSPE1 SEL1L2 SPINK2 PTS POLA1 TCHH SOAT1 OR7G2 DHCR7 IGFBP3 HSPE1-MOB4 HINFP COLEC12 CATSPERT TEF ZCCHC12
RAB34 MYO9A FLYWCH2 CPT1C MRAP2 PDXK IFT25 DALRD3 PHF10 NPM1 SP9 WDR5B EFNA3 CMC4 MRC1 LRRC14B PSMB3 PCGF2 GPM6B DORIP1 LINC02210-CRHR1 RPLP2 PNMA3 LRRC41 ATP6V1C2
TMEM270 LIN7C CPT1A TPD52L2 HS3ST5 PPID MYO7A TBC1D3K TBC1D3E NT5C CD300A VPS33A THOC7 NUP42 CIMAP1B EXD1 H2AB1 H2AB2 ALDH3A1 KCNE4 RRAGB CHST8 IRX2 TBC1D3L AKIP1
DENND2B ANXA8L1 SLC25A23 SLFN5 PPP1R3B RPP25 PPFIA4 CIAO3 MRLN MMP17 GGT6 CLCN7 FMR1NB KIAA0232 PARP15 HOMER2 ABT1 CT45A8 GAA SFT2D2 NEMF ITGB2 PCARE OR2G2 TGM1
DVL2 RAB11FIP2 THOC5 RCBTB1 LRRC61 ETFBKMT LRIG3 RSPH10B ZCCHC8 RAET1G TNRC6B GNPAT FSAF1 RPUSD1 OR10H1 ABR MOGAT1 CAMTA2 SLC25A12 DHX33 ARSL TAF6L RXRA ACAD9 KCNA6
RPS2 ENPP2 PRDM4 CCDC6 MEGF10 CELSR1 BPGM CCDC157 SF3A1 ENTHD1 ERVV-2 KRTAP4-1 CLK3 OR11A1 CACNA1S COMP SLC15A1 G3BP1 KLK9 MYL10 SYN1 GALNT18 GDF9 GRIK3 TTF2
C2CD2L PHYHD1 JPH1 JCAD LONRF3 NDFIP1 MPC1 CSRP2 EMP3 MAPK14 SLC38A2 POTEJ NAGK MAFA METTL2A METTL2B SNRPD2 AK7 KDELR2 PCDHA4 TSFM TFB1M TRMT11 THPO BDNF
TRAPPC5 CIRBP GATD1 GIGYF2 DNM2 GOLGA4 MCOLN1 COG8 CAMSAP2 BAHCC1 WFIKKN1 LCN1 DZIP1 CDC42EP1 ZNF829 ZNF568 KCNH8 PYGO1 CT55 HIP1 COA7 PPT2 DPH1 TBC1D30 HUS1
PPCS RFX1 TTLL11 LMO2 PRICKLE3 DMBT1 TUBGCP5 ADTRP REEP1 HELT SLC9C2 BIVM-ERCC5 BIVM RFC4 FBXO32 NDUFA13 ENHO KHDRBS3 CARD9 MACROH2A2 EGFL7 YIPF2 TIMM29 SMTN HAPSTR1
VEGFB MSI2 SMTNL1 HS6ST3 GRK4 ICAM5 TMEM52 KRTAP26-1 PRDM1 RGS16 KIR3DL3 ATP7A PGK1 LHX3 ARHGAP9 CDV3 HRAS PRSS38 TANC2 RITA1 RSPO4 RORA BCORL1 NRAS ABCG4
SAAL1 PTCH1 BAG1 GOLM2 KRTAP5-3 TMEM54 SLC37A4 PIRT SQOR GPR137 BZW2 STON2 CYTH3 TBC1D22A CD164 HSD17B2 H2AC11 DYM PLAUR PER2 ELP4 ATP6V0B OSBP ZNF212 SUSD5
FAM91A1 JAZF1 ZEB1 ZNF350 TNS3 HID1 OR2AK2 TSPAN7 HRH3 LCE1F SLC5A6 OR51E1 RIPK2 TMEM106A MIX23 ELOVL5 BPIFA1 ATP2C2 PDIA2 SCPEP1 PLIN2 PDCD2 ZNF548 MRPL14 RBMY1B
DUS4L-BCAP29 BRF1 TNS4 KRT71 DNASE2 UBA2 RPS27A DNAJC4 ATG4D ART3 B3GAT3 PFDN1 MFF SIPA1L3 FBXL20 LRRC14 RUMY3 LSP1 OXSM IMPDH2 MFSD8 ABHD18 SLC6A15 CENPVL3 GPNMB
ARHGEF12 DEPDC5 BCOR CMTM1 PEAR1 SPTBN1 XTBD1 ANO7 METTL26 RECQL4 C2CD5 NTSR1 MMP21 PBLD CLUH TULP3 UPK3B ANGPTL8 CD1E CA7 FRAT2 TBX6 TAS2R42 GAL3ST3 GALT
HS6ST2 ZNF367 TSR1 MYBPC3 PCDH1 FRZB ITFG1 GRIN3B SLC7A5 PROP1 RALGAPB WDR25 WARS1 BRMS1L NDUFB6 CBLN1 DLL4 LRRC26 ZNF639 KIAA1671 APELA ADISSP H2BK1 SPEM1 SND1
FBLIM1 PRR33 ARHGEF7 RAB11FIP3 ATP6V0E2 CCDC69 PEX11A WDR93 GRM5 FAM184B ANKS1B WDR75 GNG13 DEF6 IGF2R GPN3 SMAD2 EBF4 KRTAP11-1 MRGPRE ACAD10 C6orf89 ERCC5 TPGS2 TEX28
TKTL1 CDC42 AGBL2 HMGA2 ARMCX5 CDK7 DHX34 SLC9A7 PARVG ZNF395 SLC19A1 DDX54 CA2 RBM15B PIGU CABLES1 ISM2 HSD17B4 TDRD9 ATP5MJ PRRT1B FAM50B KLF13 PCBP4 TAF8
WDR26 HCN2 GLI4 MTMR14 SEC23IP CCDC200 ZG16 STX1A ZNF593OS UTP18 CDC42BPG KCNT1 TXNDC9 LTC4S FNBP1L ADH1A LMX1A FOXI1 HES2 ESPN DHRS7B SRXN1 TLR2 PLGRKT KRTAP10-10
SAFB MAGEA12 CSAG1 SNTN SOHLH1 TIGD5 RFT1 KCNH1 GPRC5B RBM4 SOWAHA GPRASP2 VPS18 ACOT7 MAB21L3 PYGB RHOQ ANKRD39 ANKRD23 BLM GNAS RHOT1 ESRP2 NEUROD2 NEK8
TRAPPC12 RAD51 CD37 ITGAM TIMM13 MCM7 GSTT4 ACKR4 PAX2 MTMR9 F13A1 SLC7A8 GPR62 H2AZ2 KRT37 CDY1 CDY2A PMPCA ENTR1 PIGW OPCML LHX2 ABCA2 MRPL41 SLC17A9
TRIM33 OLFML2A DDAH1 EDN3 ARHGAP11A PDGFC ALYREF PFKFB2 BBIP1 OBP2B SPINK8 SATB2 NPIPA3 SRMS UCMA PGC RFESD RNF228 DUOX2 DUOXA2 CCDC187 TULP4 TMEM132E BPIFB6 MAVS
CRELD1 SGSH ZBTB37 IGSF8 ARHGAP44 FNIP1 MGAM SUMO2 RTP5 DENND6B TRIB3 JAKMIP1 URI1 DQX1 GLDC F2RL1 RASD1 GAS2L1 IRAK1 TRIM55 KPNA1 LY6L LGALSL CSP2 FHDC1
SDE2 TCEA2 SOX18 ARSD RALY SEH1L ZNF667 NAPSA FUT3 TSPYL4 ASAP1 GGTLC2 CLMN EPRS1 DNAJC24 DCDC1 SLC45A4 ACTG1 SLC6A1 TSC22D4 RNASEH1 ROPN1L LMX1B ATP1A4 ARMCX5-GPRASP2
NPRL2 GTF2E1 ZNF169 TNFSF4 PLXND1 RAB15 PAIP2 ALOXE3 ERCC8 NDUFAF2 CFAP73 PRAMEF11 PRAMEF4 CCBE1 GCC2 FRMD5 ANAPC1 FAM221A ZNF512B PGAP1 KMT2E OTOS SLC25A37 MYD88 GRAMD4
CDON KLF4 CSAD FAM167B LONP2 ODAD3 TRAPPC8 ACO2 PCCA SEC22A SGO2 ANKRD7 MIF4GD TUBA8 ZNF613 BARX1 NHLRC1 BCL3 NICOL1 CCDC88B PRKCD TSPAN14 PLXNA3 ZBTB38 POMGNT2
AMIGO1 PHLPP1 TMEM86B GLMN TMEM63A TSPEAR EXOC3L4 TAF2 BORA MZT1 ESYT1 ZC3H10 SLC2A4RG PRAMEF33 TCL1B SCT RRP1B NXF2 LAMC3 HEXIM1 APOE SLC34A1 ZBTB43 MAP4K2 STH
FREY1 SPTY2D1 PRAMEF5 ST20-MTHFS CDC16 NTN3 CROCC2 BTBD9 OTULIN-DT RNF138 TDRD12 DUSP4 CLIC1 TPM1 IFTAP UGP2 TMEM233 GNB5 ATP5F1E ALX1 SAMD14 IGSF9B DDX56 ARMC10 ZNF140
GJD2 ZBTB25 CEACAM18 GOLGA8K MOB2 KCNK3 SLURP2 SLC38A6 TRMT5 FN3K SMIM10 GRSF1 SFTPC MS4A1 CANT1 CDK9 EEFSEC MCRIP1 SIRPD RASL12 KBTBD13 GDAP2 CELF3 DSCAM ZFYVE9
CFDP1 CKAP5 REST HS3ST4 CD226 NAAA EPX AGO4 LMO1 ISY1-RAB43 TCAP TOX3 FCRL6 LIMS2 PBX4 TXNIP TTYH3 TRMT2A PGRMC2 SYCE2 LCN10 MYDGF ZNF540 MIXL1 UBXN8
SPTSSB CIPC MILR1 MALT1 TFAP2E KRT84 AP1M2 KIF13B PPP1R14B SPNS2 TMEM117 SLC48A1 SHB NSD1 KRTAP2-3 RBFOX1 SULT2B1 TBC1D23 TIMP4 SCGB1D1 SLC49A3 PPP3CC KHK CIDEC CDC25B
CENPB MANF PLVAP NMUR1 FZR1 AKAP12 COXFA4L2 RBKS SLC30A6 PRCD ITM2C MON1B NDFIP2 ARV1 CT45A1 SACK1F TXLNG LAP3 SLC11A1 IRF5 PPP1R35 ATP1B1 NXN ARHGAP40 ZGLP1
PITRM1 RPL23 SNRK ADPRM AOX1 WSB2 CER1 THBD ENTPD7 KIAA1958 DDX4 IFITM5 SLC35A4 ECI1 RRAS2 MYBL2 AMY1A ZNF37A FUBP3 ANGPT2 DEDD2 FASTKD3 NCKIPSD OR9G4 KRTAP2-2
NINJ2 PDHA1 NLGN1 B3GNT5 TMUB1 ARG2 RHD ZNF511-PRAP1 KRTAP9-9 KIZ P2RY4 LEMD3 RARG OR52N1 IGFL1 NOBOX RHOBTB1 KCNMA1 DGKQ GPR151 ADI1 F7 TNFRSF1B KCNG2 RNF227
POLR3K RPF1 IZUMO2 NTPCR PIWIL1 GUCY2D ALLC RTN4R IL15RA CMC2 SMAD6 CTHRC1 TNFRSF6B TPSB2 NBPF3 NDUFAF1 OR2M4 ALG6 CD55 TOR1A SYNCRIP PLA2G12B CD300LG CEPT1 MYBPC1
TMCO6 CTDSP1 CDK5RAP3 GNL1 PRR3 CCDC154 NHS APOL5 OR11G2 CIBAR1 RBAK-RBAKDN
